negative regulation of proteasomal protein catabolic process
Schizosaccharomyces pombe, Gene Ontology annotations

Any process that stops, prevents or reduces the frequency, rate or extent of proteasomal protein catabolic process.

Identifier: GO:1901799
Synonyms: down regulation of proteasomal protein catabolic process; down regulation of proteasome-mediated protein catabolic process; down regulation of proteasome-mediated protein catabolism; down-regulation of proteasomal protein catabolic process; down-regulation of proteasome-mediated protein catabolic process; down-regulation of proteasome-mediated protein catabolism
Parent terms: is a negative regulation of protein catabolic process; is a regulation of proteasomal protein catabolic process
Regulates: negatively regulates proteasomal protein catabolic process
Child terms with annotated genes: negative regulation of proteasomal ubiquitin-dependent protein catabolic process (3); negative regulation of ERAD pathway (2)
Aspect: biological process
Evidence codes: IBA biological aspect of ancestor

Genes annotated directly (1):
- fub1 (PI31 proteasome inhibitor domain-containing protein): involved in, IBA

Further genes annotated to more specific terms (5):
- cdc2 (cyclin-dependent protein kinase Cdk1/Cdc2)
- rrp2 (DNA translocase/ SUMO-targeted ubiquitin ligase E3)
- SPOM_SPAC17C9.11C (zf-C2H2 type zinc finger protein/UBA domain protein)
- ubp2 (ubiquitin hydrolase Ubp2)
- ubp6 (ubiquitin hydrolase Ubp6)
